GO term: CXCR4 chemokine receptor binding
Species: Sus scrofa
Database: Gene Ontology annotations
Description: Binding to a CXCR4 chemokine receptor.
Identifier: GO:0031723
Synonyms: stromal cell-derived factor 1 receptor binding
Parent terms: is a CXCR chemokine receptor binding
Aspect: molecular function
Evidence codes: IBA biological aspect of ancestor

Genes annotated directly (1):
- TFF2 (trefoil factor 2): enables, IBA
